Gene list: negative regulation of cell-matrix adhesion
Species: Homo sapiens
Database: Harmonizome dataset GO Biological Process Annotations 2025
Description: Any process that stops, prevents, or reduces the rate or extent of cell adhesion to the extracellular matrix. (Gene Ontology, GO_0001953)
Link: http://amigo.geneontology.org/amigo/term/GO:0001953
Set type: biological process
Association: gene-biological process associations from curated gene annotations
Measurement: association by literature curation

Genes (31):
- ACER2 (alkaline ceramidase 2)
- ACVRL1 (activin A receptor like type 1)
- ADAM15 (ADAM metallopeptidase domain 15)
- AJAP1 (adherens junctions associated protein 1)
- APOD (apolipoprotein D)
- ARHGAP6 (Rho GTPase activating protein 6)
- CASK (calcium/calmodulin dependent serine protein kinase)
- CDKN2A (cyclin dependent kinase inhibitor 2A)
- CLASP2 (cytoplasmic linker associated protein 2)
- CORO1C (coronin 1C)
- DLC1 (DLC1 Rho GTPase activating protein)
- DMTN (dematin actin binding protein)
- DUSP22 (dual specificity phosphatase 22)
- FAM107A (family with sequence similarity 107 member A)
- HOXA7 (homeobox A7)
- ITGB1BP1 (integrin subunit beta 1 binding protein 1)
- JAG1 (jagged canonical Notch ligand 1)
- MAP4K4 (mitogen-activated protein kinase kinase kinase kinase 4)
- MMP12 (matrix metallopeptidase 12)
- MYOC (myocilin)
- NEXMIF (neurite extension and migration factor)
- NF2 (NF2, moesin-ezrin-radixin like (MERLIN) tumor suppressor)
- PHLDB2 (pleckstrin homology like domain family B member 2)
- PLET1 (placenta expressed transcript 1)
- PTEN (phosphatase and tensin homolog)
- RCC2 (regulator of chromosome condensation 2)
- SEMA3E (semaphorin 3E)
- SERPINE1 (serpin family E member 1)
- SRC (SRC proto-oncogene, non-receptor tyrosine kinase)
- SYNGAP1 (synaptic Ras GTPase activating protein 1)
- THBS1 (thrombospondin 1)
